Cerebellar Function
Homo sapiens, Harmonizome dataset DisGeNET Gene-Disease Associations

Link: https://www.disgenet.org/browser/0/1/0/C0742034
Set type: disease
Association: gene-disease associations curated from genetic association studies
Measurement: genetic association by data aggregation from genome-wide association and other genetic association studies

Genes (14):
NOVA2, GRM1, KCNK3, TRPV3, UBE3A, CSTB, ANO2, CAMTA1, CACNA1A, ATXN7, DMD, PTGS2, MGLL, SOX2
